Relations of Homo sapiens KIFAP3 in curated interaction databases, through Pathway Commons

KIFAP3 interacts with APC (BioGRID/HPRD) [PMID 11912492]; AR (BioGRID) [PMID 19762545]; BCAR1 (BioGRID) [PMID 35271311]; BUD13 (IntAct/BioGRID) [PMID 26496610]; C19orf44 (IntAct/BioGRID) [PMID 32296183]; CAMK2D (IntAct) [PMID 29426014]; CCNL2 (BioGRID) [PMID 33961781]; CCNY (IntAct/BioGRID) [PMID 28514442, 33961781]; CCSER2 (BioGRID) [PMID 30217970]; CEP170 (IntAct/BioGRID) [PMID 27173435]; CEP19 (IntAct/BioGRID) [PMID 26638075]; CEP350 (IntAct/BioGRID) [PMID 26496610]; COL4A1 (IntAct/BioGRID) [PMID 26496610]; CRYBG1 (IntAct/BioGRID) [PMID 26496610]; DDX23 (IntAct/BioGRID) [PMID 26496610]; DHX15 (IntAct/BioGRID) [PMID 26496610]; DHX37 (BioGRID) [PMID 30217970]; DISC1 (IntAct/BioGRID) [PMID 17043677, 31413325]; DYRK2 (IntAct/BioGRID) [PMID 32707033]; EFR3A (IntAct/BioGRID) [PMID 26496610]; ERICH5 (IntAct/BioGRID) [PMID 28514442, 33961781]; GAP43 (IntAct/BioGRID) [PMID 28514442, 33961781]; GBE1 (IntAct/BioGRID) [PMID 26496610]; GCC2 (IntAct/BioGRID) [PMID 26496610]; GNAO1 (IntAct/BioGRID) [PMID 28514442].
KIFAP3 interacts with GNAQ (IntAct/BioGRID) [PMID 28514442]; GTF2IRD1 (IntAct/BioGRID) [PMID 28514442]; GTSE1 (BioGRID) [PMID 30217970]; H2AX (BioGRID) [PMID 20081839]; H3C1 (BioGRID) [PMID 20081839]; H3C10 (BioGRID) [PMID 20081839]; H3C11 (BioGRID) [PMID 20081839]; H3C12 (BioGRID) [PMID 20081839]; H3C2 (BioGRID) [PMID 20081839]; H3C3 (BioGRID) [PMID 20081839]; H3C4 (BioGRID) [PMID 20081839]; H3C6 (BioGRID) [PMID 20081839]; H3C7 (BioGRID) [PMID 20081839]; H3C8 (BioGRID) [PMID 20081839]; HBB (BioGRID) [PMID 33961781]; HMGXB4 (IntAct/BioGRID) [PMID 26496610]; HOXB5 (IntAct/BioGRID) [PMID 32296183]; IFI30 (IntAct/BioGRID) [PMID 26496610]; INTU (IntAct/BioGRID) [PMID 27173435]; IQGAP3 (IntAct/BioGRID) [PMID 27173435]; JUN (IntAct) [PMID 25609649]; KANK2 (IntAct/BioGRID) [PMID 32296183]; KIF3A (IntAct/BioGRID/HPRD) [PMID 9506951, 17825299, 26344197, 26496610, 27173435, 28514442 and 3 more]; KIF3B (IntAct/BioGRID/HPRD) [PMID 9506951, 26496610, 27173435, 28514442, 33961781, 35271311 and 1 more]; KIF3C (IntAct/BioGRID) [PMID 26496610, 28514442, 33961781].
KIFAP3 interacts with KPNA2 (IntAct/BioGRID) [PMID 26496610]; MAP3K10 (BioGRID/HPRD) [PMID 9427749]; MAP3K11 (BioGRID) [PMID 9427749]; MAPRE1 (IntAct) [PMID 26496610]; MARK2 (BioGRID) [PMID 30217970]; MED24 (IntAct/BioGRID) [PMID 26496610]; MEST (IntAct/BioGRID) [PMID 21900206]; MFHAS1 (BioGRID) [PMID 33961781]; MID1IP1 (BioGRID) [PMID 33961781]; MINK1 (HPRD) [PMID 15032605]; MOS (IntAct/BioGRID) [PMID 32296183]; MRPS17 (IntAct/BioGRID) [PMID 27173435]; MRPS25 (IntAct/BioGRID) [PMID 27173435]; MUC13 (IntAct/BioGRID) [PMID 26496610]; MYPOP (IntAct/BioGRID) [PMID 32296183]; NAA10 (IntAct/BioGRID) [PMID 25416956, 31515488, 32296183]; NAA11 (IntAct/BioGRID) [PMID 32296183]; NAA50 (BioGRID) [PMID 33961781]; NAV1 (BioGRID) [PMID 30217970]; NCF2 (IntAct/BioGRID) [PMID 21516116, 25416956, 25910212, 26871637, 31515488, 32296183]; NCKAP5 (BioGRID) [PMID 33961781]; NHERF2 (IntAct/BioGRID) [PMID 27173435]; NIPSNAP3A (IntAct/BioGRID) [PMID 21900206]; NTRK1 (BioGRID) [PMID 25921289]; NUDT21 (IntAct/BioGRID) [PMID 21900206].
KIFAP3 interacts with ORC3 (IntAct/BioGRID) [PMID 26496610]; OSBPL1A (IntAct/BioGRID) [PMID 26496610]; PAK2 (IntAct/BioGRID) [PMID 28514442, 33961781]; PARD6G (BioGRID) [PMID 30217970]; PEX19 (IntAct/BioGRID) [PMID 21988832]; PRKAR2B (BioGRID) [PMID 33961781]; PRKN (BioGRID) [PMID 35509820]; PRNP (BioGRID) [PMID 21301993]; PRPF3 (IntAct/BioGRID) [PMID 26496610]; PRPF4 (IntAct/BioGRID) [PMID 26496610]; PSMD5 (IntAct/BioGRID) [PMID 26496610]; PSME3IP1 (IntAct/BioGRID) [PMID 26496610]; RANBP2 (BioGRID) [PMID 19654215]; RAP1A (IntAct/BioGRID) [PMID 28514442, 33961781]; RAP1GDS1 (BioGRID/HPRD) [PMID 8900189]; RAP2A (IntAct/BioGRID) [PMID 28514442]; RBFOX1 (IntAct/BioGRID/HPRD) [PMID 16713569]; RBM14 (BioGRID) [PMID 30217970]; RBM22 (IntAct/BioGRID) [PMID 26496610]; RBM26 (IntAct/BioGRID) [PMID 26496610]; RNF4 (BioGRID) [PMID 29180619]; RPGR (HPRD) [PMID 16043481]; RTP5 (IntAct/BioGRID) [PMID 32296183]; RUSC2 (IntAct/BioGRID) [PMID 26496610]; S100A13 (IntAct/BioGRID) [PMID 28514442, 33961781].
KIFAP3 interacts with SART1 (IntAct/BioGRID) [PMID 26496610]; SMC3 (BioGRID/HPRD) [PMID 9506951]; SNAP47 (IntAct) [PMID 26359495]; SON (IntAct/BioGRID) [PMID 26496610]; SPTBN2 (BioGRID) [PMID 33961781]; SRC (IntAct/BioGRID/HPRD) [PMID 8900189, 28514442, 33961781]; TAF1 (IntAct/BioGRID) [PMID 26496610]; TAF4 (IntAct/BioGRID) [PMID 26496610]; TAF5 (IntAct/BioGRID) [PMID 26496610]; TAF7 (IntAct/BioGRID) [PMID 26496610]; TP53BP1 (BioGRID) [PMID 20081839]; TRIM67 (BioGRID) [PMID 36215168]; VAMP3 (IntAct/BioGRID) [PMID 28514442, 33961781]; VHL (BioGRID) [PMID 17825299]; VIRMA (BioGRID) [PMID 29507755]; VPS25 (IntAct/BioGRID) [PMID 28514442, 33961781]; XAB2 (IntAct/BioGRID) [PMID 26496610]; YES1 (IntAct/BioGRID) [PMID 28514442].
KIFAP3 is in a complex with KIF3A (IntAct) [PMID 14681455, 23750925]; KIF3B (IntAct) [PMID 14681455, 23750925]; KIF3C (IntAct) [PMID 14681455, 23750925].